Organism: Mus musculus
Source: MSigDB 2026.2.Mm, GO biological process

Members (1868):
Defb1, Hpgd, Dnajc19, Rec8, Nrk, Fndc3a, Meiosin, Lrp2, Rad54b, Ube2b, C2cd6, Ssmem1, Cfap54, Mertk, Ttk, Dnah7c, Kcnq1ot1, Nr2f2, Btbd35f21, Ccdc28a, Kdm5b, Dnaaf6, Rpl10a, Cntln, Uba52,
Pcsk5, Dlg1, Insrr, Gh, Cntfr, Pias1, Trpc3, Mir135a-1, Catsper2, Zfx, Arid5b, Sp1, Jam2, Calr, Prss58, Oprk1, Acox1, Rpl13a, Stat5b, Gm28510, Dhx36, Slx, Phb2, Mir455, Gm20825,
Clxn, Rbx1, Lrrc46, Rps6kb1, Dmrtc2, Kat8, Prss59, Ednra, Cldn11, Sox17, Edn1, Misfa, Gm28919, Tcf7, Ptx3, Areg, Smc4, Bcl2l1, Vps54, Eppin, Ythdf3, Birc5, Dusp21, Mos, Dnaaf5,
Rnf212b, Fxr1, Mapk3, Hoxd11, Slc2a8, Rab13, Eif2s3y, Ermp1, Brca2, Tektl1, Lhcgr, Gja1, Tex15, Tial1, Chrna7, Gm20834, Herc4, Slc26a3, Hectd1, Gm21095, Rab3a, Foxj2, Xlr5c, Serpinb6a, Tspan8,
Smc2, Garin1a, Cct2, Map7, Creb3l4, Drc1, Sirt2, Eed, Angpt2, Dcst1, Tacr2, Glra1, Ythdc1, Wee2, Apc, Lhb, Catsper1, Rpl35, Pnma5, Psmc3ip, Ghsr, Spmip7, Rsl1, Gm21294, Retn,
Exoc1, Rpa1, Fbxo5, Spin2c, Adra2b, Sry, Gata1, Plcz1, Majin, Plg, Gm2030, Iqcg, Angpt1, Prl2c2, Nanog, Scmh1, Rxfp2, Parp2, Klk14, Itpr1, Tcf7l2, Wnt9b, Dhcr24, Gm29866, Myh9,
Abhd2, Tmem232, Senp2, Prl6a1, Tesc, Cep131, Wbp2nl, Gm21858, Oca2, Prl7c1, Abat, Fhad1, Oprm1, Spata16, Gk2, Rb1, Mir672, Zp2, Cdh1, Tekt2, Neurl1a, Hfm1, Cyp7b1, Rad18, Tac4,
Pzp, Spmip5, Tubgcp4, Prl5a1, Pgr, Pbp2, Egfr, Fos, Garin5a, Scaper, Dusp1, Brinp1, Btbd35f29, Bok, Prdm1, Stxbp1, Zp3, Zar1l, Prl3b1, Tnk2, Mir21a, Prl7a1, Terb2, Dnah7a, Dmrta2,
Rnf8, Cnot7, Spaca6, Fancm, Akt1, Fzr1, Slc25a31, Serpine2, Ihh, Cts7, Slc9b2, Prss44, Nme8, Bmp8a, Hsf1, Hormad2, Polr1b, Spata2, Ndc80, Igf1r, Trip13, Amh, Insl6, Gm5169, Gm5168,
Washc1, Mir96, Rgs2, Mirlet7b, Ubap2l, Oosp2, Pln, Arid4a, Has1, Tubgcp3, Ropn1l, Spem1, Sema3a, Grin1, Tcf23, Prss37, Adcy3, Ncoa3, Gamt, Tex12, Ctcfl, Rpl17, Prlr, Cyp1a1, Fbxo47,
Nkx2-1, Dmrt1, Rad23b, Oxtr, Espl1, Wnt2b, Ybx3, Psap, Ggt1, Rad21l, Ercc4, Bax, Osr1, Pum1, Mettl14, Tbpl1, Tssk4, H2-Q2, Ncoa2, Rad1, Ttll1, Slc9b1, Hus1b, Sox30, Enkur,
Adig, Hormad1, Herc2, Spin2g, Syt8, Serpine1, Bmpr2, Mir449c, Sstr1, Ttll5, Gm20865, Sirt1, Rxrb, Fst, Pcsk4, B4galt1, Ncoa1, Zfp541, Psg17, Bmpr1a, Dbil5, Nefh, Cct5, Brip1, Sod1,
Spinkl, Inha, Nr2c2, Acsl4, Ttll3, Tekt4, Rpl23, Spin1, Ace2, Cd2ap, Hsf2, E2f1, Utp14b, 4930447C04Rik, Erf, Hsd17b4, Tm9sf5, Gm46683, Nanos2, Drd1, Rpl18, Adam26a, Mei1, Ctnnb1, Syde1,
Klhl10, Bak1, Parp1, Foxc1, Usp26, Catsperd, Sebox, Spata46, Cad, Adgb, Ddb1, Pdgfra, Patz1, Cfc1, Slit2, Apela, Mir743, Sh3pxd2b, Spaca5, Pde3a, Rgn, Tead4, Ccr6, Tekt1, Rad51d,
Apob, Insl3, Cabyr, Casp4, Itga5, Ppp3cc, Stox2, Racgap1, Clpsl2, Zan, Duox2, Terb1, Nek1, Cfap206, Adcyap1, Jag2, Greb1l, Prl3c1, Stau1, D1Pas1, Lgals9, Msx2, Pnldc1, Tnp1, Kitl,
Atrx, Ppp2r1a, Btg1, Csf1, Igf2r, Ptch1, Sgpl1, Ptgds, H2-Q7, Rpl36a, Septin14, Rnf212, Mis12, Havcr2, Gm29276, Sycp1, Cdc25c, Zpbp2, Rsph3a, Ereg, Fancf, Prss21, Tyro3, Spint2, Cenpx,
Plcb1, Izumo1r, Mir449b, Adam29, Rad51ap1, Efhc1, Rad51c, Tac1, Klf17, App, Adad1, Btbd35f14, Mcm3, Adam34l, Iftap, Gcm1, Cfap97d1, Cdc25b, Fer1l5, Kdm1b, Gm28961, Sppl2c, Gm29554, Gm20821, Rpl37,
Agfg2, Adam2, Cpeb1, Cdc14b, Cenps, Ift20, Incenp, Adam1a, Syce1, Oog1, Cfap65, Catspere1, Pla2g4a, Atn1, Mettl13, Tcp1, Mirlet7c-1, Idh1, Hoxd13, Adgrg1, Ddx25, Lypd4, Ptgdr, Kat5, Neurog1,
Fgf7, Lin28a, Paip2, Prl8a9, Dusp3, Slc38a2, Pebp1, Ndn, Dbh, Svs3a, Cyp19a1, Stk4, Catsper3, Zfy2, Msh4, Btbd35f13, Spaca3, Prss29, Snai1, Cep112, Kctd19, Zmynd12, Lepr, Ddx3x, Sox2,
Alkbh5, Esr1, Garin4, Etv5, Sun5, Rsph14, Btbd35f2, Vmn2r116, Lsm14b, Arid4b, Tuba8, Prl3d1, Inpp5b, Arrdc5, Capn2, Ttll8, Adcy10, Crem, Kmt2d, Pld6, Mir878, Mir20a, Cbx2, Ccnd1, Ift88,
Mei4, Hdac4, Meig1, Ovgp1, Rabl2, Gm5934, Suv39h2, Spocd1, Gm28102, Dnah5, Rnf2, Axdnd1, Fgf10, Dhx37, Rhbdd1, Htt, Spin2f, 4930451I11Rik, Gopc, Thra, Agrp, Hsf2bp, Rpl28, Haspin, Dnmt3b,
Ccl2, Zc3h14, Golga2, Bcas2, Rad50, Catsperg2, Dld, Glrb, Cxcl12, Btbd35f10, Ndc1, Ska2, Meioc, Cfap77, Ccdc39, Garin5b, Ptger1, Ptgdr2, Dnajb6, Plk1, Usp42, Wdr48, Rln1, Hps1, Gm20914,
Spink1, Cep78, Msh2, Cntd1, Septin12, Park7, Vdac3, Pttg1, Inhbb, Tcp11x2, Cfap157, E2f7, Reck, Wfdc6a, Spaca7, Gapdhs, Cst3, Cfap58, Grn, Mast2, Prl7a2, Etv6, Kif6, Mir182, Mtor,
Pten, Gata4, Col9a3, Crebrf, Btbd35f1, Prmt7, H1f6, Gm2012, Ccdc159, Eno4, Zmynd15, Bsph2, Efcab9, Cct8, Adipor2, Cfap91, Vps13b, Eif2s1, Ada, Mir143, Ift81, Smad3, Foxa1, Rhox5, Akap8,
Rhox8, Cfap57, Gas2, Fosl1, Gal3st1, Ccdc42, Slc38a3, Krt9, Gm20890, Igfbp2, Ddx4, Izumo1, Adam5, Btbd35f6, Stk33, Smc3, Pnoc, Bltp1, Pmis2, Mcm5, Acvr1, Gli3, Rpl27a, Galntl5, Arrb2,
Gm6121, Msx1, Nodal, Ankrd31, Piwil2, Cylc1, Sf1, Tacr1, Cd44, Mapk15, Fgf9, Rfx2, Gjb5, Cks2, Prm1, Clock, Cdkn1c, Nppa, Sgms1, Arid1a, Spink13, Six5, Eqtn, Khdrbs1, Mir135a-2,
E2f8, Zglp1, Ropn1, Dach1, Hus1, Trp53, Prm3, Sufu, Pla2g10, Slc4a2, Dedd, Galnt3, Tdrd5, Ccdc181, Ctsh, Sfrp1, Ccne1, Pafah1b3, Ptgfr, Saxo4, Plekha1, H2bc1, Sirt7, Ing2, Dnaaf11,
Cimip2a, Tektip1, Cenpe, Itih5, Zfp37, Tmem184a, Rpl7, Cfap69, Ints1, Gm5935, Tnc, Epn1, Btbd35f17, Nup107, Adam20, Adam6b, Rbp4, Plcd4, Ptpn11, Gsr, Fancl, Mmp12, Nr5a2, Knl1, Cfap119,
Xlr5b, Tesk1, Men1, Srd5a1, Prnp, Larp7, P2ry2, Tdrd1, Dmrt3, Xlr5a, Dmrta1, Actr3, Mir184, Rims1, Plk4, Cfap43, Antxr2, Spam1, Ovol1, Ccdc182, Tac2, Phc2, Cby3, Cct7, Ttc21a,
Cib4, Prps1, Ankle1, Epo, Btbd35f28, Syt6, Yy1, Catsperz, Btbd18, Xlr4b, Slc9a8, Pygo2, Stra8, Akap4, Pabpc1l, Vegfa, Unc13b, Rpl18a, Msh6, Nhlh2, Rhobtb3, Hspe1-rs1, Actr2, Notch1, Trp63,
Stag3, Pafah1b1, Clgn, Thbd, Lgr4, Nlrp5, Rpl27, Tesk2, Nr3c1, Il1a, Gmnc, Asb7, Star, Zfpm2, Slc26a6, Pax2, Cga, Dnaaf6rt, Ribc1, Spaca1, Cfap68, Csnk2a2, Nog, Sprr2d, Sbf1,
Atat1, Sox15, Spink2, Boll, Aspm, Syce1l, Nectin2, Pltp, Fzd4, Mir26a-2, Capza3, Itgav, Mcm9, Nicol1, Mcm8, Ptgis, Mycbpap, Arhgap33os, B4galnt1, Ube3a, Xlr3a, Chn2, Wnt7a, Prss55, Rpl32,
Xlr3b, Chd7, C1qbp, Tmem95, Hnf1a, Bcl6, Foxf2, Rps6ka2, Avpr1a, Marf1, Esp1, Slxl1, H1f9, Magoh, Mirlet7a-2, Cckbr, Tle6, Ift25, Gnaq, Rpl39l, Hmx3, Nupr1, Gm17266, Rps6, Nipbl,
Car2, Ppard, Zfp296, Drd5, Mnd1, Six3, Gpr149, Spata33, Tifab, Ehmt2, Mmp19, Runx1, Herpud2, Fancb, Cabs1, Pxt1, Zpbp, Dpcd, Pcna, Adam39, Smc1b, Btbd35f15, Tgm4, 1700013H16Rik, Gm21469,
Bmp5, Pde4d, Stau2, Gm21310, Rpl6, Cyp26b1, Ncapd3, Tsks, Ccnb1ip1, Ybx2, Erbb2, Ptk2b, Gm20815, Cimap1a, Prl7d1, Dazap1, Zscan21, Spag17, Nlgn4l, Slc19a1, Serpina5, Katnal1, Prnd, Rpl12, Ghrl,
Il1b, Eif2b2, Iqcn, Ube2a, Npas1, Gm773, Adam1b, Atp8b3, Katnal2, Nr5a1, Shbg, Npff, Slco6c1, Pgk2, Gm21719, Pmp22, Phb1, Mir742, A1cf, Btbd35f25, Cdca2, Rpl13, Mea1, Vip, Npas3,
Tesmin, Eif2b5, Asb1, Cecr2, Adam21, Zdbf2, Aplf, Shh, Wdr19, Prl8a6, Nrip1, Ssty1, Ccdc146, Ddx20, Tex19.1, Npr2, Mir144, Kif9, Maged2, Acvr1b, Ccdc136, Nos3, Swsap1, Neurl4, Strbp,
Kcnu1, H2ax, Fgf8, Rarg, Dydc1, Ubb, Mir183, Dzip1, Cct3, Kalrn, Zp3r, Wdr54, Lhx1, Gdf9, Gsk3b, Rpl10l, Sphk2, Aaas, Mmp2, Hmga1, Hoxb13, Fbln1, Mir202, Adam25, Kash5,
Sult1e1, Ncaph2, Tex101, Ccdc38, Izumo3, Egr1, Sun1, Acvr2a, Bbs4, Sulf1, Prdx4, Cts8, Dcst2, Ythdc2, Ahr, Cnr1, Btbd35f18, Ror2, Cnbd2, Lep, Cfap53, Rpl24, Adam18, Gm20824, Acvr1c,
Hnf4a, Ggn, Cfap52, Rpl14, Iqub, Pkdrej, Prl4a1, Bag6, Mfn2, Garin2, Klf9, Aldoa, H3f4, Ppp1cc, Spmip11, Rpl15, Cylc2, Ascl2, Abcg2, Psmd13, Cul4a, Sox8, Kdm5a, Topaz1, Gm20873,
Zfp148, Ddo, Vmp1, Nkx3-1, Csmd1, Spag6l, Prok2, Itgb4, Terf1, Tppp3, Hsf5, Gm20820, Fsip1, Camk2b, Tppp2, Poc1b, Rbm46, Tpst2, Rpl7a, Mastl, Rpl41, Adra2a, Hmga2, Xlr, Spag8,
Stk11, Ube2j1, Rnf17, Jam3, Bnc1, Mcm2, Sec23ip, Ace, Slc22a14, Axl, Abcb1b, Dcaf17, H1f7, Zbtb16, Cep128, Dnah3, Serpinf1, Mir880, Morc1, Shisa6, Mov10l1, Ubr2, Tssk3, Plb1, Skp1,
Cfap276, Ccnb1, Ccdc178, Lhx9, Ythdf2, Drc7, Ptger2, Pithd1, Prl2c5, Ap3b1, Catspere2, Ctnna1, Cit, Gm20918, Bsg, Bik, Piwil1, Slc2a1, Esp22, Edn2, Smchd1, Cbl, Spire2, Fev, Mta2,
Spag16, Dazl, Irf2bpl, Celf3, Qrich2, Sox9, Smad4, Ccdc62, Numa1, Cfap141, Rpl26, Catsperb, Tfap2c, Cacna1e, Spin2e, Timp1, Epc1, Rac1, Spata6, Cimip2c, Ccdc40, Cfap90, Spata22, Rplp2, Tgfb1,
Pdik1l, Itgb1, Cfap20, Bmpr1b, Fetub, Cftr, Pgam2, Smad2, Pank2, Sptbn4, Gnrh1, Cenpv, Ddx6, Ercc1, Prl8a2, Eif2b4, Xrn1, Tgfbr1, Prl7b1, Jmjd1c, Tcte1, Zfp628, Flna, Crisp4, Zwint,
Rpl4, Adam7, Tex19.2, Rsph1, Prss28, Nphp1, Ttc12, Mlh1, Endou, Spmip9, Snu13, Ntrk1, Gfra1, Gnpda1, Eif4g3, Rmi1, Arsa, Taf4, Gli2, Hspa1l, Gmcl1, Klc3, Cibar1, Slc9c1, Clic4,
Garin1b, Fancd2, Tmed2, Prl2a1, Lgr5, Gm1993, Il11ra1, Hyal3, Fgfr2, Uchl3, Ints13, Qki, Garin3, Stk3, Plag1, Shcbp1l, Hmgb2, Rimbp3, Fuom, Cimip2b, Pierce2, Cacna1h, Mapk1, Hexb, Rpl35a,
Cep57, Shoc1, Mfsd14a, Krt19, Or4m1, Gata3, Gpx5, Poc1a, Mir881, Bmp6, Zfp42, Igfbp5, Txndc8, Prl, Dnajb13, Cip2a, Col6a1, Rnase9, Mmp9, Fbxo24, Odad3, Ska1, Drd4, Tex14, Lhx8,
Met, Gpr3, Dcaf12, Ovch2, Sohlh2, Fer, Foxa3, Spmip8, Atp1a4, Gabrb3, Ccdc34, Cfap144, Prkacb, Rara, Meikin, Rdh10, Stk35, Vgf, Cbs, Aff4, Syce2, Pdcl2, Grk2, Fmn2, Washc5,
Taar5, Arrb1, Hpgds, Gm10488, Tubb4b, Fkbp6, Lrrc8a, Dach2, Prkaca, Cxcr4, Lfng, Ly6k, Bcl2l11, Cyb5d1, Gm20854, Rad51, Fam170a, Prl3d2, Vdac2, Spmap2, Fsip2, Mamld1, Mfsd6l, Id4, Adam32,
Firrm, Dnai1, Semg1, Hcn1, Vdr, Ccdc33, Dsp, Aurka, Spmip6, BC005624, Cldn4, Gli1, Btbd35f22, Adam24, Pfn4, Wnt4, Ldhc, Bbs1, Med1, Pkd1, Rpl30, Trim36, Tubgcp5, Tex11, Hsd11b2,
Has2, Piwil4, Cdc20, Gm21394, Mir34b, Catsper4, Tacr3, Prl2b1, Lyzl6, Dynll2, Abcb1a, Ucn, Ezhip, Src, Meiob, Ribc2, Lztfl1, Rab1a, Pcyt1b, Ago2, Ncapd2, Sgo2b, Fancg, Spaca9, Limk2,
Sfmbt1, CK137956, Cfap45, Tmem81, Bmal1, Akap9, Fam170b, Btbd35f16, Eme2, Spesp1, Thrb, Gdf10, Cfap126, Top2b, Gm21812, Ros1, Iho1, Rxra, Cfap107, Wapl, Dynll1, Eme1, Bmp7, Ppp3r2, Ubtfl1,
Hoxd10, Mirlet7d, Scx, Corin, Mcmdc2, Dmrt2, Nppc, Btbd35f8, Nuf2, Asz1, Btbd35f7, Zswim7, Trim28, Chfr, Bckdk, Tubg2, Krt8, Ctsl, Zfp449, Spatc1l, Acod1, Iqcf1, Cfap70, Pms2, Acvr2b,
Adam26b, Il18, Crkl, Lrrk2, Wnt5a, Lrp6, Fzd5, Ddias, Slx4, Adnp, Anxa5, Hoxd9, Yif1b, Cct6a, Slc22a16, Septin4, Smarcc1, Rpl37a, Qsox2, Nsun2, Nobox, Ccdc63, Mcm7, Stx2, Lif,
Ct55, Pou4f2, Ctdnep1, Llcfc1, Kdm2b, Tut7, Spa17, Grb14, Hvcn1, Zar1, Tubg1, Ar, Nme5, Ednrb, Atm, Rpl9, Wnt3, Sos1, Dnd1, Cfap61, Efcab6, Kdr, Tsx, Gsk3a, Zscan4b,
Fanca, Stc1, Tlr9, Adgrg2, Btbd35f27, Irx5, Ccer1, Cebpb, Mmp14, Gja10, Npm2, Gm4297, Tmf1, Lrrc23, Nanos1, Frs2, Nectin3, P2rx1, Tiparp, Icam1, Efhb, Pacrg, Btbd35f24, Shb, Hand1,
Ccno, Il11ra2, Mst1, Lamb1, Junb, Oxt, Brme1, Spata32, Leat1, Nup210l, Osbp2, Sgo2a, Foxo3, Slirp, Gabrb1, Tex46, Mdfi, Fkbp4, Cwf19l2, Spata6l, Mirlet7a-1, Hyal5, Itgb3, Rpl31, Pldi,
Psme4, Slc6a4, Frey1, Sohlh1, Mkks, Adamts2, Prl2c1, Tssk1, Cetn2, Spem3, Gnas, Mns1, Ube2q1, Grhl2, Eif2s3x, Eaf2, Cfap95, Gal, Usp17le, Tssk2, Ppp1r1b, Bmp8b, Alms1, Irgc, Mbd2,
Dpy19l2, Tut4, Ptger4, Cfap210, Ccdc87, Tuba1a, Msh5, Fem1b, Xrn2, Tdrp, Rpl23a, Redic1, Tarbp2, Spidr, Bcap31, AU040320, Hesx1, Tcf21, Igf1, Cfap161, Mdk, Cyp51, Cfap44, Mael, Acrbp,
Trim75, Lrguk, Nphp4, Agt, Kif18a, Rnase10, Hoxa9, Ska3, Dcaf13, Rpl29, Sox3, Mettl3, Hoxa10, Gm20830, Rpl5, Tbata, Ccnyl1, Fscn3, Mycn, Mstn, Dmc1, Akap3, Gdf7, Dmxl2, Adam3,
3830403N18Rik, Adad2, Prdm9, Topbp1, Nanos3, Mir34c, Rspo1, Sgo1, Slit3, Cep63, Dhh, Epor, Ctcf, Gm21117, Iqch, Cast, Immp2l, Prss43, Selenof, Agfg1, Armc2, Nsun7, Bmp4, Tdrkh, Cntrl,
Hspa8, Hspa2, Lcn6, Btbd35f26, Tubgcp6, Cox7b2, Dnmt3a, Nlrp14, Tcp11, Bsph1, Pgm3, Kpna6, Dmrtb1, Cd9, Tdrd12, Spdya, Hdac2, Lhfpl2, Cdkn1b, Ptprn, Pik3ca, Astl, Spmip10, Gm28040, Inhba,
Mir471, Fbn2, Prl8a8, Fut7, Zfp57, Mir138-1, Wt1, Prss42, Ddx3y, Trpc7, Wfdc6b, Chd5, Fancc, Tcfl5, Tmem119, Rsbn1, Myocd, Actl9, Ccin, Mecp2, Adra2c, Mapk8ip2, Casp3, Tnp2, Hnf1b,
Rec114, Dcaf8, Afp, Foxj3, Comt, Mus81, Srd5a2, Ak7, Pafah1b2, H1f1, Ncaph, Trpc2, Spin2d, Crh, Rpl21, Pygo1, Rpl11, Gas8, Th, Fam209, Hook1, Hspa1b, Rpl36, Rpl3, Pkmyt1,
Rxfp1, Txndc2, Nr0b1, Tekt3, Adrm1, Mir26a-1, Pla2g3, Glipr1l1, Mcidas, Smad1, Alpl, Amhr2, Ooep, Trpc6, Map3k4, Bbof1, Celf1, Bcl2l2, Tmem262, Btbd35f23, Zdhhc5, Plaur, Dnaaf3, Snrpa1, Asmt,
Cdyl, Ica1l, Slc19a2, Crtap, Tssk6, Atp2b4, Tekt5, Top2a, Vps13a, Rsph6a, Mir741, Sord, Dicer1, Fbxo43, Eomes, Wdr77, Armc3, Pierce1, Ddr1, Itga2, Rab24, Armc12, Kit, C3, Bcl2,
Fndc8, Siah1a, Styx, Psma8, Dkkl1, Errfi1, Cep70, Gata6, Fance, Nr6a1, Prdx3, Gm14525, Mlh3, Ccdc183, Fignl1, Gpx4, Adamts1, Sycp2, Ccne2, Orc4, Plat, Spire1, Prl2c3, Mre11a, Spef2,
Gab3, Pmfbp1, Adamts16, Morc2b, Ash1l, Ptn, Cabcoco1, Ctsb, Ift27, Tmprss12, Ift56, Serpinb5, Dnali1, Ptgs2, St14, Taf7l, Gm21996, Fshb, Mybl1, Tbx3, P2ry1, Pde5a, Spin4, Tubgcp2, Akr1c18,
Sycp3, Avp, Sass6, Cdc25a, 1700028K03Rik, Hrob, Tmem249, Bscl2, Rad54l, Stc2, Dnaja1, Emp2, Fshr, Mki67, Tsga8, Tmem203, Eif2s2, Tdrd6, Smad9, Dnhd1, Top6bl, Aplp2, Tug1, Cited2, Tnfaip6,
Mir449a, Ago4, T, Kmt2c, Zfp830, 1700102P08Rik, Fosb, Insr, Ndrg3, Mas1, Casp2, Mir138-2, Smcp, Bend2, Kdm3a, Gm20852, Pdilt, Prdm14, Cfap47, Smad5, Acr, Xlr3c, Smurf2, Crhbp, Rpl38,
Prm2, Mirlet7c-2, Mcm4, Six4, Syce3, Rpl8, Stra6, Hoxa13, Cxadr, Zmiz1, Cct4, Tpgs1, Ren1, Rpl34, Sfrp2, Ccdc188, Cfap251, Efhc2, Rplp0, Tgfb2, Npy5r, Prkdc, Umodl1, Zp1, Arhgdib,
Ccnb2, Rplp1, Xlr4a, Tbc1d21, Uprt, Dlec1, Cdk16, Lamp1, Lrriq1, Dnah7b, Smc1a, Septin1, Gm21854, Foxl2, Atr, Osm, Dnah1, Oas1d, Ahsg, Spaca4, Adcy7, Ldoc1, Tdrd9, Slc22a5, Rsph3b,
Dnah12, Lyzl4, Mug1, Gm20911, Tbc1d20, Skil, Calca, Nme7, H2al2a, Rpl19, Pikfyve, Safb2, Ppp1r9b, Mcm6, Ptafr, Stat5a, Actl7a, Cuzd1, Slc38a1, Gm21118, Dnmt3l, Cyp11a1, Zcwpw1, Bbs2, M1ap,
Nell2, Hoxa11, Sp3, Gm28171, Tdrd7, Ndp, Mir193a, Spata25, Schip1, Hoatz, Esr2, Dnah11, Spo11, Brdt, Cib1, Btbd35f12, Chtf18, Rsph9

Set: GOBP_REPRODUCTIVE_PROCESS
reproductive process
Exact source: GO:0022414
